inorganic cation import across plasma membrane
Homo sapiens, miEAA, miRPathDB GO Biological process mature

microRNAs (3):
hsa-miR-133b, hsa-miR-133a-3p, hsa-miR-1-3p
